Disease: sarcosinemia
Species: Mus musculus
Database: Alliance of Genome Resources disease annotations
Description: An amino acid metabolic disorder characterized by increased concentrations of sarcosine in plasma and urine that has material basis in homozygous or compound heterozygous mutation in the SARDH gene on chromosome 9q34.2.
Identifier: DOID:0112307
Synonyms: deficiency of sarcosin dehydrogenase complex; deficiency of sarcosine dehydrogenase complex; demethylation defect of N-methylglycine; hypersarcosinemia; SARCOS; SARCOSINE DEHYDROGENASE COMPLEX DEFICIENCY
Parent terms: is a autosomal recessive disease; is a mitochondrial metabolism disease; is a amino acid metabolic disorder
Evidence codes: IEA electronic annotation; TAS traceable author statement

Associated genes (2):
- sar (sarcosinemia autosomal recessive): implicated, TAS (sar) PMID:1372986
- Sardh (sarcosine dehydrogenase): implicated via orthology, IEA based on SARDH (Hsa)
